# nuclear periphery

Organism: Rattus norvegicus
Source: Gene Ontology annotations
Aspect: cellular component
Evidence codes: IBA biological aspect of ancestor; IDA direct assay; IEA electronic annotation; ISO sequence orthology; ISS sequence or structural similarity

The portion of the nuclear lumen proximal to the inner nuclear membrane.

Genes annotated directly (12):
- Nup153 (nucleoporin 153): located in, IDA PMID:11839768; ISS; ISO
- Pias1 (protein inhibitor of activated STAT, 1): located in, IEA; ISO
- Nup93 (nucleoporin 93): located in, ISS; ISO
- Dag1 (dystroglycan 1): located in, IDA PMID:21668890
- Tpr (translocated promoter region, nuclear basket protein): located in, IDA PMID:11839768; IEA; ISO
- Anapc4 (anaphase promoting complex subunit 4): is active in, IBA | located in, IEA
- Nup205 (nucleoporin 205): located in, IEA; ISO
- Atf4 (activating transcription factor 4): located in, IEA; ISO
- Nup98 (nucleoporin 98 and 96 precursor): located in, IDA PMID:11839768; ISS; IEA; ISO
- Fance (FA complementation group E): is active in, ISO
- Msx1 (msh homeobox 1): is active in, ISO
- Nup107 (nucleoporin 107): located in, ISS; ISO

Genes annotated directly: located in, ISO (7):
Psip1 Mnda Mapt Lmnb1 Sp100 Map2 Lmnb2

Further genes annotated to more specific terms (14):
Eif6, Narf, Prr14, Stx1b, Cask, Lmna, Suv39h1, Lbr, ENSRNOG00000063631, Pcna, Hlcs, Efcc1, Nup35, Rnf220

Identifier: GO:0034399
Parent terms: is a cellular anatomical structure; part of nuclear lumen
Child terms with annotated genes: nuclear lamina (16)
